PMC8136131-12950 2021 284 MOESM1 ESM.xls-vs IPF-Esomeprazole-UP
Homo sapiens, Enrichr library Rummagene signatures

Study: PMC8136131
Set type: gene sets mined from supplementary tables of open-access papers
Resource: https://rummagene.com/

Labelled up (498):
ABCE1 ABI1 ACAA1 ACLY ACP1 ACP6 ADAT1 ADO ADRB2 AEN AGA AGL AGTR1 AKAP8 AKIRIN1 AKR1B1 ALDH3A1 ALG5 AMD1 ANAPC13 ANKHD1 ANKHD1-EIF4EBP3 ANKRD40 ANP32A ANP32B
ANP32CP ANXA10 ARGLU1 ARHGAP26 ARHGEF1 ARHGEF2 ARID4A ASAP1 ASNSD1 ATP13A2 ATP5F1A ATP5MF ATP6V0A2 ATRAID B4GALT2 BAG2 BBS10 BBS4 BBX BCL2L1 BCL3 BIN3 BPHL BRD3 BTBD1
BUB3 BZW2 C2CD2 CAB39 CAMKK2 CAPRIN2 CASZ1 CBFB CBR3 CCDC59 CCDC85C CCDC92 CCNE2 CCNF CD320 CDCA8 CDH2 CDK6 CDKN3 CEBPG CEBPZ CGRRF1 CHCHD7 CHD1 CHMP2B
CHMP6 CLCN4 CLIC1 CLINT1 CLPB CLUH CNIH3 CNOT7 COG2 COMMD3 COMMD4 COPS7A COQ10B COX5A CPVL CRLF3 CSNK1G2 CTDSP1 CTNNAL1 CTTN CXCL5 CXCL6 DACH1 DARS1 DBR1
DCXR DDX21 DDX3Y DDX54 DENND5A DET1 DHDDS DHRS2 DIMT1 DLC1 DMTF1 DNAJB1 DNAJB9 DOLPP1 DR1 DRAP1 DRG2 DUT DYRK3 ECI2 EDEM1 EEF1E1 EFNB2 EGFR EIF1AX
EIF1AY EIF2D EIPR1 ELF1 EMC1 EMC6 ENTR1 EPN2 ERBIN ERCC8 ERH ERLIN1 EXOG EXOSC2 EXOSC8 EXOSC9 FARS2 FBXO11 FCGRT FGF2 FGFR4 FKBP14 FKBP2 FKBP3 FLOT2
FPGS FTO FXN FXR2 FZD7 GCA GCFC2 GDPD5 GEMIN4 GFOD1 GGA1 GIN1 GIT1 GLRX2 GMDS GNA11 GNA12 GNL3 GPATCH8 GPN1 GPN3 GPX2 GPX3 GSAP GTPBP8
H1-10 HAUS4 HBB HBD HDAC1 HDGFL3 HEATR3 HEXB HKDC1 HMG20A HMGN1 HMOX1 HOMER2 HOXA10 HSPA1A IARS1 ID1 ID2 IER2 IER3 IKZF1 ILKAP IMP3 IMPA1 ING3
INPP4B ISCA1 ITGB4 JADE2 JMJD7 KAT6B KBTBD11 KDSR KLHL21 KPNB1 KRT10 LAMC2 LBH LCMT2 LETM1 LGMN LPCAT4 LSM2 LSM7 LY9 MACIR MAK16 MAN1B1 MANSC1 MAP2K5
MAPKAPK2 MARCKSL1 MBNL2 MBP MCOLN1 ME2 MED27 METTL5 MEX3C MGST2 MICA MICALL1 MICB MINDY1 MIS12 MLLT11 MRPL23 MRPL33 MRPL35 MRPL46 MRPS10 MRPS11 MRPS27 MTERF1 MTHFS
MUC5AC MYLK MYO5C N4BP2L2 NARS1 NBEAL2 NDUFA1 NDUFAF4 NDUFB3 NDUFS1 NFKBIB NGLY1 NMB NOC3L NOP14 NPM1 NR1D2 NR3C1 NSL1 NSMAF NSMCE4A NUDT1 NUDT6 NUP88 NXT2
OXSM PACSIN3 PAK1 PAK1IP1 PAQR3 PCCB PCDH9 PDLIM4 PDSS1 PEBP1 PECR PEMT PEX12 PF4 PF4V1 PHB1 PHOX2A PIGB PIGC PIK3R1 PKIA PKN1 PLCL2 PLEKHJ1 PLGRKT
PMEPA1 PMPCB PNKP PNO1 POLDIP2 POLE2 POLR2F POMGNT1 PPARD PPARG PPCDC PPIF PPM1A PPM1F PPP1R12A PPP1R8 PRDX4 PRKRIP1 PRR16 PRRC2A PSME1 PSPH PTPA PTPN6 PTPN9
PTRH2 PTX3 PUM3 PUS7 PXMP2 PYROXD1 RAB5A RBKS RCN1 RDH14 REG1A REG1B RELB RFK RIC8B RMI1 RNASEH1 RNF220 RNFT2 RNPS1 RPIA RPL15 RPL36 RPL39 RPLP1
RPP40 RPS15A RPS26 RPS26P11 RPS5 RRP15 RRP8 RRS1 RTF1 SCAND1 SCYL3 SDHAF3 SEH1L SELENOP SENP3 SERF2 SERPINA3 SERPINB1 SERPINB6 SERPINB8 SERPINE1 SF3A1 SFN SFPQ SFXN1
SGSH SIRT5 SKIC8 SLC1A4 SLC25A11 SLC25A37 SLC37A4 SLC66A2 SLC7A1 SLC7A11 SMAD3 SMAD4 SMOX SMS SMYD5 SNRPA1 SNRPD1 SNRPE SNRPF SNRPG SNRPGP15 SNX24 SPAG4 SPECC1L SQOR
SRC SRPX SRRD SRSF3 SSBP1 SSNA1 SSR1 ST3GAL5 STEAP1 STEAP1B STOM SYDE1 SYNE2 TBC1D5 TBCA TBX2 TBX3 TCTN3 TFAM TGFBR2 TGS1 THAP12 TIMM13 TIMM22 TIMM44
TIPARP TIPIN TJP2 TLE5 TLK1 TLR4 TM4SF1 TMED2 TMED3 TMEM11 TMEM222 TMEM87A TMEM94 TMUB2 TNFAIP3 TNFRSF12A TNFRSF1A TOR1AIP1 TRIAP1 TRIM16 TRIM16L TRIM68 TRIM9 TRIT1 TRPM4
TSC22D2 TSNAX TSPAN1 TTC19 TTC27 TXN2 TXNL1 TXNL4B UBE2E1 UBE2V2 UFM1 UNG UPF2 UPK3A URB2 URM1 UTP14A UTP14C VAMP4 VARS1 VEGFC VEZF1 VPS26A VPS35 VPS4A
VPS4B WDR12 WDR3 WDR45B WDR7 WFS1 WIF1 WRN WWP2 XPO7 YJU2B YRDC YTHDF2 ZCCHC8 ZFAND6 ZFR ZMIZ1 ZMYM2 ZNF189 ZNF235 ZNF274 ZNF593 ZNHIT6
